Organism: Mus musculus
Source: miEAA, miRWalk GO mature

microRNAs (1):
mmu-miR-190a-5p

microRNA set: GO0007621 negative regulation of female receptivity
